trichohepatoenteric syndrome 2
Xenopus laevis, Alliance of Genome Resources disease annotations

A trichohepatoenteric syndrome that has material basis in homozygous or compound heterozygous mutation in the SKIV2L gene on chromosome 6p21.33.

Identifier: DOID:0111416
Synonyms: SKIC2 & SKIV2L-RELATED DISORDERS; SKIC2-RELATED CONDITION; THES2
Parent terms: is a trichohepatoenteric syndrome
Evidence codes: IEA electronic annotation

Associated genes (1):
- skic2.L (SKI2 subunit of superkiller complex L homeolog): implicated via orthology, IEA based on SKIC2 (Hsa)
